Compound: antipsychotics
Species: Homo sapiens
Database: DGIdb

Targets (44):
- ADRA2A (adrenoceptor alpha 2A): PharmGKB
- KCNE1 (potassium voltage-gated channel subfamily E regulatory subunit 1): PharmGKB
- SLC1A4 (solute carrier family 1 member 4): PharmGKB
- RGS2 (regulator of G protein signaling 2): PharmGKB
- GABRB1 (gamma-aminobutyric acid type A receptor subunit beta1): PharmGKB
- ACE (angiotensin I converting enzyme): PharmGKB
- ADCY2 (adenylate cyclase 2): PharmGKB
- CACNG3 (calcium voltage-gated channel auxiliary subunit gamma 3): PharmGKB
- GNB3 (G protein subunit beta 3): PharmGKB
- CHRM4 (cholinergic receptor muscarinic 4): PharmGKB
- HSPG2 (heparan sulfate proteoglycan 2): PharmGKB
- SLC18A2 (solute carrier family 18 member A2): PharmGKB
- CACNB2 (calcium voltage-gated channel auxiliary subunit beta 2): PharmGKB
- CNR1 (cannabinoid receptor 1): PharmGKB
- NRXN1 (neurexin 1): PharmGKB
- CYP3A4 (cytochrome P450 family 3 subfamily A member 4): PharmGKB
- IBA57 (iron-sulfur cluster assembly factor IBA57): PharmGKB
- NEFM (neurofilament medium chain): PharmGKB
- LEPR (leptin receptor): PharmGKB
- IL1B (interleukin 1 beta): PharmGKB
- MTHFR (methylenetetrahydrofolate reductase): PharmGKB
- CYP3A43 (cytochrome P450 family 3 subfamily A member 43): PharmGKB
- ZNF804A (zinc finger protein 804A): PharmGKB
- SMYD3 (SET and MYND domain containing 3): PharmGKB
- CLCN6 (Cl-/H+ antiporter 6): PharmGKB
- MC4R (melanocortin 4 receptor): PharmGKB
- PRKAA2 (protein kinase AMP-activated catalytic subunit alpha 2): PharmGKB
- CACNB4 (calcium voltage-gated channel auxiliary subunit beta 4): PharmGKB
- GABRG3 (gamma-aminobutyric acid type A receptor subunit gamma3): PharmGKB
- NRG1 (neuregulin 1): PharmGKB
- GRIK3 (glutamate ionotropic receptor kainate type subunit 3): PharmGKB
- CCL2 (C-C motif chemokine ligand 2): PharmGKB
- DGKB (diacylglycerol kinase beta): PharmGKB
- FAAH (fatty acid amide hydrolase): PharmGKB
- HTR1A (5-hydroxytryptamine receptor 1A): PharmGKB
- GRM3 (glutamate metabotropic receptor 3): PharmGKB
- SLC1A3 (solute carrier family 1 member 3): PharmGKB
- CACNA1E (calcium voltage-gated channel subunit alpha1 E): PharmGKB
- BDNF-AS (BDNF antisense RNA): PharmGKB
- CACNA2D3 (calcium voltage-gated channel auxiliary subunit alpha2delta 3): PharmGKB
- PI4KA (phosphatidylinositol 4-kinase alpha): PharmGKB
- PRKAB2 (protein kinase AMP-activated non-catalytic subunit beta 2): PharmGKB
- SNAP25 (synaptosome associated protein 25): PharmGKB
- CACNA1B (calcium voltage-gated channel subunit alpha1 B): PharmGKB
